# Brain Stem Ischemia, Transient

Organism: Homo sapiens
Source: DisGeNET, all sources
Class: Disease or Syndrome

Score 0.3 or more (10):
ADORA1, BAD, C3, CASP9, ILK, SOD1, SOD2, HTRA2, CYCS, NDRG2

UMLS: C0751022
